# Gaucher's disease

Organism: Saccharomyces cerevisiae S288C
Source: Alliance of Genome Resources disease annotations
Evidence codes: IEA electronic annotation

A sphingolipidosis characterized by deficiency of the enzyme glucocerebrosidase which results in the accumulation of harmful quantities of the glycolipid glucocerebroside throughout the body, especially within the bone marrow, spleen and liver.

Associated genes (2):
- CTS2 (putative chitinase): implicated via orthology, IEA based on CHIT1 (Hsa)
- PYK2 (pyruvate kinase PYK2): implicated via orthology, IEA based on PKLR (Hsa)

Identifier: DOID:1926
Synonyms: acid beta-glucosidase deficiency; acid beta-glucosidase deficiency disease; cerebroside lipidosis syndrome; chronic Gaucher disease; Gaucher disease; Gauchers Disease
Parent terms: is a sphingolipidosis
